# hepatocyte growth factor receptor activity (GO:0005008)

Organism: Homo sapiens
Source: miEAA, GO Annotations indirect mature

microRNAs (43):
hsa-miR-1262, hsa-miR-198, hsa-miR-1303, hsa-miR-4701-3p, hsa-miR-1-3p, hsa-miR-7515, hsa-miR-449c-5p, hsa-miR-410-3p, hsa-miR-137-3p, hsa-miR-144-3p, hsa-miR-30a-5p, hsa-miR-199a-3p, hsa-miR-101-3p, hsa-miR-148a-3p, hsa-miR-1257, hsa-miR-23b-3p, hsa-miR-218-5p, hsa-miR-425-5p, hsa-miR-34c-5p, hsa-miR-139-5p, hsa-miR-31-5p, hsa-miR-4506, hsa-miR-6736-5p, hsa-miR-1-5p, hsa-miR-340-5p,
hsa-miR-449a, hsa-miR-34b-3p, hsa-miR-802, hsa-miR-409-3p, hsa-miR-545-5p, hsa-miR-34a-5p, hsa-miR-34b-5p, hsa-miR-27b-3p, hsa-miR-27a-3p, hsa-miR-130a-3p, hsa-miR-562, hsa-miR-144-5p, hsa-miR-133b, hsa-miR-449b-5p, hsa-miR-206, hsa-miR-320a-3p, hsa-miR-34a-3p, hsa-miR-433-3p
